Organism: Mus musculus
Source: Enrichr library Allen Brain Atlas
Set type: genes expressed above or below the brain average in a brain structure
Resource: http://www.brain-map.org/

Up-regulated or higher (301):
Trmu, LOC100505478, Gatc, Sostdc1, Scgb3a1, Ccdc38, Ncr1, Slc27a2, Brf2, Vwa2, Rragb, Spata21, Ube2r2, Saxo6, Sall4, Mipol1, Rlim, Mbnl1, Tmem169, Cox11, Rad1, Shroom4, Batf, Hpdl, Rassf4,
Mgmt, Azgp1, Gmnn, Ttc9c, Mecom, Rpp14, Colec10, C19ORF81, Ca1, Senp5, Ccdc126, Cep164, Gmpr, Trim72, Cd109, Gsdmd, Cxxc4, Ddx49, P2ry2, Tmem87a, Taf5, Crygn, Qtrt2, Tnfaip3, Trex2,
Slc10a6, Ppig, Tal2, Gpx2, Gpr183, Cldn2, TP53BP2, C9ORF173, Gata1, Ogdhl, Rpgrip1l, Fgd1, Parp2, Fbxo40, Umodl1, Scrib, Rbak, SIGLEC8, Recql4, C4ORF51, Bcas1, Gstm3, Wdr59, Tfpi2, Stard9,
Dis3, Scaper, Asah2, Tekt5, Adamts3, Tbx15, Cdkl1, Agtr2, Renbp, Fgfrl1, Gga3, Slc31a1, C2ORF43, Lrrc27, C3ORF20, Gpr107, Neurog3, Pax8, Tmem207, Dmxl1, Pemt, Plcd4, Chpf, Pom121l2, Trpv6,
Fancm, Gne, Rinl, Siglec1, Mafk, Tgm5, Ooep, Spr, Plekha8, Itgax, Kcnj13, Helq, Dusp28, Hnf1a, Hccs, Fut9, Slc7a7, Il7, Gpr157, Lrba, Ddx52, Odf1, Sco1, Krt73, Zc3h12c,
Naalad2, Osm, Slc10a3, Hmx1, Prmt3, Mrps2, Fermt3, Tmem80, Xaf1, Mrpl46, TAS2R1, Cd151, Fes, Shisal2b, Cables2, Spag4, Gtpbp10, Mrps11, Tm2d1, KIAA1919, Msx1, Il1a, Lrrc3c, Klk14, Unc5cl,
Ric3, Cc2d1b, Cdx4, Fbxo5, Dmp1, Pcolce2, Prss58, Dnmt3b, Glud1, Zdhhc1, Tigd4, Stk31, Msh2, Gja3, Fanci, Hat1, Brs3, Ttk, Ccdc68, Smad6, Nipbl, Usp8, Foxr1, Atf1, Col14a1,
Tsen15, Urb2, Aanat, Pikfyve, Lsm3, Eral1, Ccdc121, Cldn14, Ino80d, Nfyc, S100a13, Ssbp1, Lipe, ZNF444, Hibch, Fgf16, ZNF454, Caprin2, Mrpl10, Itpr2, Ovch2, Zfp654, Cyp7a1, Adam32, Kcnj1,
Zmat1, Atg2a, Gimap1-gimap5, Pth, Slc22a15, Mep1b, Pde12, Gem, Zfp367, Aqp1, Ethe1, Mmp2, Eci2, B9d1, Sox11, C10ORF88, C8ORF82, Scarf2, Kbtbd3, Uqcr10, Tff3, Btnl9, Nr1h2, Hhatl, Nod1,
Mrpl20, Mrpl54, ZNF519, Mettl15, Dach2, Clec4n, Six6, Osbpl7, Fastkd1, Or10w1, Zdhhc3, Ms4a5, Igsf10, Rhof, Pkp1, Lyzl6, Rgp1, Sec31a, Tyw2, Tent5d, Zfp354b, Ubr1, Slc24a5, Lrr1, Steap1,
Slc2a9, Ppl, Bcl2l14, Mto1, Tyms, Itga2, Rnf152, Drc2, Sftpc, Plpp5, Nif3l1, Or13g1, Bpifc, Lrrc26, Tmem86b, Kcnd1, Qrsl1, Lipt2, Phox2b, Rnaseh1, Pcyt1a, Galnt12, Fhdc1, Exoc3l, Vgll1,
Folr1, Elmod2, Lpcat2, Ccdc42, Dis3l, Ppip5k2, Zfp511, Itga9, Ocel1, Mrpl34, Hmgxb4, Kifc3, Fyttd1, Fmo3, Pals1, Mrpl52, Bmp10, Npb, Tbc1d2b, Mcf2, Mrpl47, Esrrg, Naf1, Ptger1, Cmc1,
Plekhn1

Down-regulated or lower (300):
Tgfb1i1, Marcksl1, Mpzl1, Marchf1, Lrriq4, Kri1, Tspan10, Pcsk1, Tnfaip8l3, Dgkg, Mab21l3, Pdzd4, Rnase10, Mansc1, Rflnb, Anks1b, Vps11, Rbm4b, Slc25a38, ZNF778, Retreg2, Sergef, Cst11, Mas1, Mcm3,
Lrrtm1, Psme1, Slc3a1, Sectm1b, Npy, Scn2a, Cyc1, Lix1, Foxj2, Syt1, Slc35f4, Twf2, Rln1, Crabp2, Ltk, Prr14, Ube2h, Taf12, Flrt3, C10ORF54, Tef, Catsperg2, Grik5, Fzd3, Dync1li1,
Lrrc3b, Rbp4, Dapk1, Plb1, Plod2, Gabra4, Naa35, Ppef2, Aadac, Cacna1e, Kcng3, C11ORF94, Acot8, Nos3, Kcnb1, Thap1, Poglut2, Ugt2a2, Mmp17, Macroh2a1, Serpinb11, Rfx3, Pcdh1, Polr3f, Hspa2,
Nr2f2, Smpd4, C1qtnf2, Srpx2, Serpinb13, Uhrf1, Tmeff2, Herc1, Osbpl3, Arid3b, Anks4b, SERPINA1, Dkkl1, B3galnt1, Foxf2, Arf3, Vamp2, Sltm, Chd1l, Fermt1, Cpne5, Spats2, Actl7b, Ssr3, Syngap1,
Snai2, Kdm4b, Slc33a2, Chd5, Peli1, Eef1g, Aknad1, Fbxl16, Cxadr, Gria1, Mageb16, Ptgs2, Nxph2, Il1rapl1, Nlgn3, Mef2c, Etv5, Rasal1, Rgma, Camk2a, Synpr, Prrc1, Pnma2, Uqcrq, Xpo1,
Rps3, Epha7, Cyp17a1, Itm2c, Enox1, Reg3g, Cyria, Ccn4, Matn4, Dagla, Nxph3, Slc25a35, Grhl1, Zbtb8b, Myt1l, Wt1, Pcdh18, Hook1, Astn1, Eddm3b, Lcn6, Cpsf7, Polr1g, Cd86, Rnf2,
Rasl11a, Nucb2, Rhbdl1, Eif4enif1, Rps21, Spint1, Fmo1, Calhm5, Exoc6, Vax1, ZNF644, Hpcal4, Tbc1d13, Gda, Ap3m2, Gabrd, Nupr1, C1qc, Dlx6, Cga, Spata2, Fos, Hnrnpu, Ift38, Gap43,
Cdh8, Osgep, Med7, Cbx2, Rnase13, Irf7, Rtn4rl1, Rorb, Pcdha7, Mical1, Crtc2, Cldn8, Nell2, Rgl3, Alg9, Crip1, Dab1, Cdk5r1, Gprin1, Tmem164, Ltf, Nox4, Gnat2, Cdh11, Tmem119,
Cdc42ep2, Cybb, Myod1, Llgl2, Il10rb, Col25a1, Anxa13, Ramp1, Hs2st1, Fyn, Nedd8, Nck2, Scn3b, Slc6a7, Gpr26, Ube2g2, Cbx7, Cpne7, Prr12, Fancl, Tmem198, Ciao3, Oaf, Armc5, Dapk2,
Celf2, Slc2a4, Dcaf7, Nktr, Snx33, Adra2b, Slc12a7, Cryl1, Kras, Igsf8, Ccnd1, Ccdc27, Pcdhga12, Pcdha2, Rhcg, Egr1, Plac1, Slc1a3, Parp8, Klf4, Calb1, Arid1b, Rassf1, Prkar2b, Slc14a2,
Gdf6, Oplah, Gabrb1, Slc36a2, Il34, Agap2, Marveld1, Cyp46a1, Tecpr1, Atp11b, Sar1a, Jph4, Sdccag8, Syt10, Vps33a, Chd3, Kcnt2, Ca4, Ptpru, Dnase1l3, Slc2a13, Unc5d, Pprc1, Fgd6, Mlf2,
Tmem109, Camk2b, Atg13, Zfp207, Mcfd2, Yipf5, Cytip, Myom3, Nedd4l, C4ORF29, Akr1b10, Hspa1l, Kcnj2, Tspyl1, Lratd1, Jund, Nfu1, Snrnp70, Cxcl13, Cnot6l, Eef1b2, Comt, Mpo, Stx1a, Pts

Gene list: mantle zone of r4Ve
